RARB
Mus musculus, Enrichr library JASPAR PWM Mouse 2025

Set type: genes with a predicted binding motif of a transcription factor near the promoter
Resource: https://jaspar.elixir.no/

Genes (2498):
A1bg, A2m, A3galt2, A4gnt, Aadacl3, Aadacl4, Aadat, Aamp, Aanat, Aard, Aars1, Aars2, Abca8b, Abcb11, Abcb1b, Abcb8, Abcc1, Abcd1, Abcd2, Abhd13, Abhd14a, Abhd14b, Abhd2, Abi3, Abo,
Abt1, Acaa1a, Acad10, Acadl, Acbd3, Acbd5, Ackr1, Ackr4, Acmsd, Acot1, Acot6, Acot9, Acoxl, Acp4, Acp7, Acrbp, Acrv1, Acsm1, Acta2, Actc1, Actl6b, Actmap, Actr6, Acvrl1, Adam11,
Adam2, Adam20, Adamts9, Adap1, Adat3, Adck5, Adcy8, Add2, Adgrg7, ADH6, Adh7, Adpgk, Adprh, Aen, Afg1l, Agbl2, Agbl4, Agbl5, Agmo, Agpat5, Agtr2, Agxt, Aida, Aifm1, Aifm2,
Aipl1, Ak1, Ak3, Ak8, Akap4, Akap9, Akr1b10, Akt1, Akt1s1, Alas1, Aldh16a1, Aldh18a1, Aldh1a1, Aldh1b1, Aldh1l1, Aldh3a1, Aldh3b2, Aldh8a1, Aldob, Alg12, Alkbh6, Alkbh7, Alkbh8, ALPP, Alyref,
Ambra1, Amer1, Amotl1, Ampd3, Amtn, Anapc7, Ang, Angel1, Angel2, Ankdd1a, Ankhd1, Ankrd13a, Ankrd13d, Ankrd2, Ankrd37, Ano1, Ano3, Ano8, Antxrl, ANXA8L1, Aoc1, Ap1g1, Ap4s1, Ap5s1, Apba2,
Apbb3, Aph1b, Apmap, Apoc3, Apof, Apol7a, AQP12B, Aqp3, Araf, Arg2, Arhgap18, Arhgap19, Arhgap4, Arhgap6, Arhgap9, Arhgef16, Arhgef5, Arhgef7, Arid5a, Arl13a, Arl15, Arl5c, Arl8a, Armc3, Armc5,
Armc7, ARPC4-TTLL3, Arrdc3, Arsa, Arx, Asb14, Asb15, Asb5, Asdurf, Asgr2, Asic2, Aspa, Aspdh, Aspm, Aspn, Atad3a, Atat1, Atf6, Atf7ip2, Atg4a, Atp13a3, Atp13a4, Atp1a3, Atp1a4, Atp5f1a,
Atp5f1c, Atp5mc3, Atp5mj, Atp5pd, Atp6v0b, Atp6v0d2, Atp6v1a, Atp6v1b1, Atp6v1g3, Atp7b, Atp8a2, Atp8b3, Atpaf1, Atraid, Rad54l, Atxn2, AU040320, Aurkaip1, Avil, Avpr1a, Awat1, Axdnd1, Axin2, B2m, B3glct,
B3gnt4, B3gnt7, B3gnt9, B4galt7, Bag3, Baiap2l1, Bank1, Bard1, Baz2a, Bbs5, Bccip, Bckdha, Bcl11b, Bcl2a1a, Bcl2l14, Bcr, Bdkrb1, Bdkrb2, Bex4, Bfar, Bglap, Bhmt, Blvra, Bnip5, Bola1,
BOLA2B, Borcs8, Bpifa1, Braf, Brdt, Brinp3, Brms1l, Bsdc1, Btbd10, Btbd16, Btg4, Bub1b, Bud13, Bysl, C1d, C1qtnf5, C1ra, C1s1, C3, C4a, C5ar2, C8a, Caap1, Cabcoco1, Cabp2,
Cacna1a, Calcb, Calcoco2, Calm1, CALML5, Camk4, Capn5, Capn8, Caprin1, Capza1, Cpb1, Card11, Card14, Carmil2, Ca3, Caskin1, Casp6, Casq1, Catsper1, Catsperb, Catsperz, Cbfb, Cbr1, Cbx1, Cby2,
Ccdc120, Ccdc146, Ccdc172, Ccdc175, Ccdc178, Ccdc188, Ccdc200, Ccdc22, Ccdc28b, Ccdc30, Ccdc32, Ccdc33, Ccdc42, Ccdc61, Ccdc62, Ccdc66, Ccdc68, Ccdc69, Ccdc93, Ccl17, Ccl19, CCL21, CCL23, Ccl24, Ccl27a,
Ccl5, Ccl8, Ccnb2, Ccndbp1, Ccni, Ccnq, Ccr1, Cd101, Cd160, Cd177, Cd200r1, Cd207, Cd209a, Cd226, Cd244a, Cd274, Cd300c, Cd300ld, Cd300lf, Cd4, Cd69, Cd79a, Cd8a, Cdan1, Cdc14a,
Cdc34, Cdc37, Cdc5l, Cdca4, Cdh17, Cdh19, Cdh26, Cdhr4, Cdhr5, Cdk2ap1, Cdk4, Cdk5rap1, Cdpf1, Cdrt4, Cdx1, CDY2A, CEACAM21, Cebpe, Cela2a, Cela3a, Cend1, Cenpa, Cenpc1, Cenpp, Cenpt,
Cep120, Cep128, Cep19, Cep295nl, Cep57l1, Cep72, Cers1, Cers4, Cers6, Ces1g, CES2, CES3, Ces5a, Cfap100, Cfap141, Cfap45, Cfap46, Cfap58, Cfap65, Cfap99, Cfb, CFC1B, Cfp, Champ1, Chchd1,
Chchd2l2, Chchd4, Chchd5, Chd9, CHD9NB, Chga, Chgb, Chia1, Chmp2a, Chordc1, Chp2, Chpf2, Chrm5, Chrna2, Chrna9, Chst1, Chst13, Cib2, Cib3, Cib4, Cibar1, Cideb, Cimip2c, Cimip7, Cirbp,
Cisd1, CLCA4, Clcn6, Cldn1, Cldn25, CLDN34, Cldn7, Cldn9, Cldnd2, Clec10a, Clec11a, Clec1b, Clec2d, Clec3b, CLEC4C, Clic5, Clspn, Cltrn, Cmc1, Cmpk2, CMTM2, Cngb3, Cnih3, Cnot6, Cnot8,
Cntd1, Cntfr, Cntln, Cntrob, Coa3, Col15a1, Col3a1, Col9a2, Colq, Comt, Comtd1, Cops3, Coq3, Coq4, Coq8b, Cotl1, Cox20, Cox5b, Cox6a1, Cox6a2, Cox6b1, Cox7a2l, Coxfa4, Cpne9, Cpsf3,
Cpsf6, Cpt1a, Cpxcr1, Cracd, Crb2, Crb3, Creb1, Crhbp, Crip2, CRIPTO3, Crisp2, Crisp3, Crot, Crx, Cryba4, Crybb2, Cryga, Crygn, Cs, Csf2, Csf2rb, Csf3, Csn1s1, Csrp1, Cst8,
Csta1, Cstb, Cstl1, CTAG1B, CTAGE9, Ctdspl2, Ctla4, Ctse, Ctso, Cttnbp2nl, Cul2, Cul4b, Cul5, Cwc22, Cxcl10, Cxcl16, Cxcl3, Cxcl5, Cxcr2, Cxcr5, Cxxc1, Cxxc5, Cyb561, Cyp17a1, Cyp19a1,
Cyp1a2, Cyp27b1, CYP2A7, CYP2J2, Cyp39a1, CYP3A5, CYP4F12, Cyp4f18, CYP4F2, CYP4F8, Cyp8b1, Dab2, Dach2, Dcaf17, Dcakd, Dcph1, Dcst2, Dcun1d1, Ddc, Ddi2, DDTL, Ddx11, Ddx18, Ddx19a, Ddx27,
Ddx39b, Ddx59, Ddx60, Deaf1, Dedd, Defa6, DEFB105B, DEFB110, DEFB115, DEFB118, DEFB121, DEFB125, DEFB130B, DEFB131B, DEFB132, DEFB136, DEFB4B, Degs1, Dennd2d, Dennd5b, Dennd6b, Deup1, Dffa, Dgat2l6, Dgkb,
Dhdds, Dhps, Dhrs2, Dhrs7, Diaph1, Dicer1, Diras1, Dmap1, Dmbt1, Dmrt3, Dmrta2, Dmtf1, Dmwd, Dnaaf6, Dnah2, DNAH7, Dnaja4, Dnajb13, Dnajb4, Dnajb5, Dnajc22, Dnajc28, Dnajc5b, Dnajc8, Dnase2a,
Dnmt3b, Dnpep, Doc2a, Dok7, Gpt, Dpagt1, Dpcd, Dpep2, Dpep2nb, Dpep3, Dpf2, Dpf3, Dph1, Dph6, Dpp3, Dpp7, Dqx1, Dram1, Drc10, Drd4, Drd5, Dsc3, Dscam, Dsg1a, Dtna, Duoxa2,
Dusp15, Dusp21, Dusp28, Dusp8, Dux, Dvl2, Dydc2, DYNLT1, DYNLT2, Dynlt4, Dytn, E2f5, Ear3, Ebag9, Ebf4, Ebpl, Echdc3, Echs1, Eci2, Ecm1, Ecrg4, Ecsit, Eef1a2, Efcab3, Efcab8,
Efna4, Egfr, Lbp, Eid2b, Eif1ax, Eif2b1, Eif2b4, Eif4e2, Eif4ebp1, Eif4ebp3, Eif5a2, Eipr1, Elmod3, Elof1, Elovl6, Elp3, Emb, Emc9, Eml4, Emp1, Emx1, Eno1, Eno2, Entpd4, Entpd8,
Eogt, Epb41l4a, Epha2, Ephx1, Ephx2, Eps8l2, Eps8l3, Eqtn, Eras, Erbb2, Erbb3, Erh, Erlin2, Ermard, ERVFRD-1, Etnk1, Etnppl, Eva1c, Evc2, Exoc2, Exoc6, Ext2, Extl1, Ezh1, F13a1,
Fa2h, Fabp1, Fabp3, Fabp9, Fam110c, Fam117a, Fam135a, Fam151a, Fam151b, Fam177a, Fam178b, Fam193a, Fam222b, Fam237b, Fam246a, Fam50b, Fam81b, Fam98a, FAM9B, Farsa, Fastk, Fat2, Fbln2, Fbxl19, Fbxo39,
Fbxo40, Fbxw20, Fbxw5, Fbxw9, Fcamr, FCGR2C, Fdcsp, Fdxacb1, Fem1c, Fer1l5, Fes, Fgd1, Fgd2, Fgf1, Fgf16, Fgf23, Fgf4, Fgf9, Fgg, Fggy, Fgl2, Fign, Fkbpl, Flywch1, Flywch2,
Fmn1, Fmo4, Fmod, Fosl2, Foxd1, Foxi2, Foxl3, Foxn4, Foxo4, Foxq1, Foxr1, Foxr2, Fpr2, FRG2C, Frmpd4, Frrs1, Fsd2, Fstl1, Ftcd, Ftmt, Fuca1, Fundc1, Fundc2, Fus, Fxr1,
Fxyd2, Fyco1, Fzd4, Fzr1, Gabra3, Gabra6, Gadd45gip1, Gal3st3, Galns, Galnt5, Galnt6, Galp, Gapdhs, Gapt, Garin1b, Gas2l3, Gask1b, Gatad1, Gatc, Gbgt1, Gbp4, Gbp6, Gcnt3, Gcsh, Gdf15,
Gdf3, Gdnf, Get3, Gfra4, Ggt5, Gid4, Gimap4, Gimap5, Gipr, Gja5, Glb1l, Gli2, Glra2, Glt1d1, Glt6d1, Glt8d2, Gltpd2, Glyat, Cycs, Gmds, Gmfb, Gml, Gmppa, Gnat1, Gnb1,
Gnb3, Gng4, Gngt1, Gnptab, Gnrhr, Gosr1, Gpatch2, Gpatch3, Gpcpd1, Gper1, Gpnmb, Gpr119, Gpr141, Gpr142, Gpr143, Gpr149, Gpr155, Gpr156, Gpr15lg, Gpr161, Gpr179, Gpr180, Gpr26, Gpr31, Gpr34,
Gpr35, Gpr4, Gpr50, Gpr55, Gpr65, Gpr82, Gpr85, Gpr88, Gprc6a, Gprin1, Gpsm3, Gpx2, Grhpr, Gria1, Grik5, Grin2d, Grk1, Grk3, Grm1, Gsdma, Gsdmc, Gsdmd, Gse1, Gstm1, Gstp1,
Gtf2e2, Gtf2h3, Gtf3a, Gtpbp4, Guca1b, Gucy2d, Gzmb, H13, H1f3, H1f6, H1f8, H2ab2, H2ac20, H2ac4, H2al3, H2ap, H2bc11, H2bc13, H2BW1, H4C15, Haao, Hacd3, Hacd4, Hadh, Hal,
Hao2, Has3, Haus1, Haus7, Havcr1, Hax1, Hba-x, HBA2, HBE1, Hbq1a, Hc, Hcar1, Hdgfl2, Heatr1, Heatr3, Heatr6, Heca, Hectd2, Helz2, Hemk2, Herc1, Herc4, Hesx1, Hexa, Heyl,
Hid1, Hint1, HLA-DMB, HLA-DOA, Hmces, Hmg20b, Hmmr, Hnf4g, Hnrnpc, Homez, Hoxa2, Hoxb5, Hoxc9, Hpd, Hpx, Hrc, Hrnr, Hs3st3a1, Hsd17b7, Hsd3b1, Hsp90b1, Hspa12b, Hspa5, Hspa8, Hspb2,
Hspb6, Hspb9, Hspd1, Hspe1, Htr1a, Hyal4, Hydin, Hyls1, Iars1, Icam2, Idh3b, Idi2, Idua, Ifi211, Ifit2, Ifit3, Ifna7, Ifngr1, Ifnl2, Ift22, Ift57, Ift70b, Ift80, Igsf23, Il10,
Il11ra1, Il12rb1, Il13ra2, Il15ra, Il17f, Il17re, Il1a, Il1r2, Il21, Il22, Il22ra2, Il23r, Il24, Il25, Il33, Il36b, Il7r, Il9r, Ing4, Inha, Inpp5b, Inpp5d, Inpp5f, INS, Ints14,
Intu, Ip6k3, Ipcef1, Ipo13, Ipo7, Iqcg, Irag1, Irak1bp1, Ireb2, Irf4, Irgm1, Irgq, Isca1, ISOC2, Ist1, Itch, Itga6, Itih3, Itih5, Itk, Iws1, Jagn1, Jsrp1, Jtb, Kansl3,
Kantr, Kash5, Kat2b, Kbtbd11, Kbtbd4, Kcna4, Kcnab1, Kcnd2, Kcne2, Kcne3, Kcnh8, Kcnj14, Kcnk18, Kcnk4, Kcnk9, Kcns3, Kctd11, Kctd17, Kctd2, Kdf1, Kdm4d, KHDC1L, KIAA0040, KIAA0586, KIAA1958,
Kics2, Kif18a, Kif20b, Kif24, Kif3b, Kif3c, Kif6, Kin, KIR2DL4, Kiss1r, Klc4, Klf8, Klhdc9, Klhl24, Klhl26, Klhl28, Klhl40, Klk1, Klk12, Klk4, Klk6, Klrb1, Klrc1, Kmt5a, Kmt5b,
Kmt5c, Knstrn, Krt12, Krt16, Krt17, Krt33a, KRT6C, Krt84, KRTAP10-11, Krtap11-1, KRTAP13-3, Krtap26-1, Krtap3-1, Krtap3-3, Krtap4-1, KRTAP4-12, KRTAP4-3, KRTAP4-5, KRTAP5-11, Krtap5-2, Ky, Kynu, L1td1, L3mbtl1, L3mbtl2,
Lama1, Lama4, Lamc3, Lamtor5, Lars2, Lats2, Lce1m, Lck, Lct, Ldlr, Lelp1, Letm1, Letm2, Lgals1, Lgalsl, Lhfpl3, Lhfpl6, Lhx3, Lig4, LILRB5, Lima1, Lin37, Lin7b, Lipc, Lipg,
Lipk, Lipn, Llgl1, Lmbr1, Lmf1, Lmtk2, Lmtk3, Lnx1, LOC107987479, LOC112694756, LPA, Lpcat1, Lpin2, Lrat, Lratd2, Lrfn3, Lrguk, Lrp12, Lrrc18, Lrrc19, Lrrc25, Lrrc32, Lrrc34, Lrrc3b, Lrrc55,
Lrrc66, Lrrc69, Lrrc9, Lrtm1, Lrtm3, Lsg1, Lsr, Ltf, Ltn1, Ltv1, Ly6g6f, Ly6k, LY6S, LY75-CD302, Ly86, Lyl1, Lynx1, Lypd6, Lypla1, Lysmd3, Lyz1, Lzic, Mab21l4, Mad2l1bp, Maea,
Mafk, Magea10, Mageb5, Mageb6-ps, MAGEC3, Magohb, Magt1, Mall, Malrd1, Mansc1, Map3k15, Map3k21, Mapk15, Mapk1ip1l, Mapre2, Mapre3, Marcks, Marcol, Mark3, Marveld1, MBD3L5, Mbd4, Mbd6, Mblac1, Mboat2,
Mcoln1, Mcoln3, Mcrip2, Mdfic, Mdga1, Mdn1, Med12, Med13, Med19, Med20, Medag, Mef2b, Meikin, Meis3, Metap1, Mettl15, Mff, Mfn2, Mia3, Micall2, Midn, Milr1, Mims2, Miox, Misp,
MIURF, Mkks, Mlh1, Mllt10, Mlst8, Mlxipl, Mmab, Mmachc, Mmd, Mmel1, Mmp12, Mmp13, Mmp19, Mmp21, Mog, Mogat1, Mogat2, Morc1, MORC2, Moxd1, Mpeg1, Mpl, Mpnd, Mpp3, Mpp7,
Mpz, Mpzl2, Mrgprx1, Mroh2a, Mrpl13, Mrpl34, Mrpl37, Mrpl42, Mrpl46, Mrps10, Mrps11, Mrps2, Mrps25, Mrps31, Mrps34, Mrps35, Mrtfa, Mms19, Ms4a13, MS4A6A, Msantd4, Msantd5, Msgn1, Msh4, Msl3l2,
Msln, Msra, Mss51, Mta1, Mtarc2, Mterf1a, Mterf2, Mtf2, Mtfr1, Mtfr2, Mthfr, Mtif3, Mtmr10, Mtnap1, Mtres1, Mttp, Muc13, Muc19, Muc20, MUC3B, Musk, Mx1, Mybl1, Mybphl, Mycn,
Mydgf, Myh6, Myl10, Myl3, Myo10, Myo15b, Myo1e, Myo1f, Myo1g, Myo5c, Myo7a, Myo9b, Myocd, Myof, Myrf, Mysm1, Myt1, Myt1l, Myzap, Mzb1, Naa10, Naa15, Naa50, Naalad2, Naaladl1,
Nags, Nanos1, Nanos2, Nanos3, Nat8, Nat9, Naxd, Ncam2, Ncdn, Nckap1l, Ndel1, Ndrg3, Ndrg4, Ndufa10, Ndufa2, Ndufa5, Ndufa6, Ndufa9, Ndufab1, Ndufaf1, Ndufaf4, Ndufb10, Ndufb11, Ndufs3, Ndufv3,
Nek2, Nelfe, Nell1, Neurog1, Nfe2l1, Ngf, Nhlrc3, Nifk, Ninj1, Ninj2, Nipal4, Nipsnap3a, Nisch, Nkx1-2, Nkx6-3, Nlrp10, Nlrp1a, Nlrp4e, Nlrp9b, Nmnat1, Nmral1, Nmrk2, Nmt1, Nnt, Nol11,
Nol6, Nom1, Npas1, Npb, Npc1l1, Npdc1, Nppc, Nqo2, Nr0b2, Nr1d2, Nr1i3, Nsd1, Nsun6, Ntmt2, Ntsr1, Nudcd2, Nudt12, Nudt15, Nudt16, Nudt17, Nudt2, Nup160, Nup54, Nupr1, Nusap1,
Nutf2, Nxf1, Nxf3, Nxph1, Nyx, Oas1b, Oaz1, Obp2b, Odad2, Odam, Odf1, Odf2l, Oip5, Oit3, Olig3, Oosp1, OPN1MW3, Or10a2, Or10a3, Or10ad1, OR10AG1, Or10c1, Or10g3, Or10g9, OR10H2,
Or10j5, OR10K1, Or10q1, Or10w1, Or10x1, Or10z1, OR11A1, Or11h7, OR14A2, OR14C36, OR1A2, Or1j1, Or1n1, OR2A1, Or2a14, OR2A2, Or2ag2, OR2AJ1, OR2AK2, OR2AP1, Or2at4, Or2c1, Or2d2, Or2f2, Or2h1,
Or2l13, OR2T5, Or2v1, Or2w1, Or2w3, Or2y1, Or3a1, OR4A16, Or4a47, Or4b1, Or4c11, Or4c12, Or4c15, OR4C16, Or4c3, OR4C45, OR4C46, OR4C6, Or4d10, Or4d2, Or4e1, Or4e2, Or4f15, Or4f17, Or4k15,
Or4l1, Or4p4, OR4X1, OR4X2, Or51b6, Or51d1, Or51f1, Or51g1, Or51q1, OR51T1, Or52a5, Or52e5, Or52m1, Or52r1, Or52w1, Or56a4, Or56b2, Or5a1, OR5AC2, Or5al1, Or5an1, Or5b12, Or5b3, OR5BS1, Or5d14,
Or5d18, OR5F1, OR5H15, OR5K2, Or5k3, OR5K4, OR5L1, Or5m11, Or5m3, Or5m9, OR5P2, OR5P3, OR5T2, Or5v1, Or6a2, Or6b1, Or6b3, Or6c1, Or6c2, Or6c76, Or6k3, OR7A17, OR7D4, OR7E24, OR7G1,
OR7G2, Or8a1, Or8b12, Or8b4, Or8d2, OR8G3, OR8G5, OR8H3, Or8k3, OR8K5, Or8u3, OR9G9, Or9i1, Or9k2, Or9q1, Orm2, Osbp2, Oscar, Otof, Otogl, Otop1, Otub2, Otud6a, Ovgp1, Oxct1,
Oxct2a, Oxnad1, P2rx7, P2ry2, P2ry4, Pacrgl, Padi1, Palld, Palm3, Pam16, Paox, Papln, Paqr7, Paqr8, Pard3, Parn, Parp16, Pate2, Pax6, Pbdc1, Pcdha1, Pcdha2, Pcdha4, Pcdha8, Pcdha9,
Pcdhb12, Pcdhb16, Pcdhb4, Pcdhb5, Pcdhga10, Pcdhga5, Pcdhga9, Pcdhgc4, Pced1a, Pck1, Pcsk1, Pcsk4, Pctp, Pcyt2, Pdcd7, Pdcl2, Pde4a, Pde4c, Pde4d, Pde6g, Pdgfra, Pdhx, Pdk4, Pdpk1, Pdpr,
Pdss1, Pdzk1, Pecam1, Percc1, Pes1, Pex14, Pex2, Pfkfb4, Pgap1, Pgbd1, Pgbd5, Phactr1, Phf11, Phf14, Phgdh, Phkg1, Pias4, Pick1, Pid1, Pif1, Pigx, Pikfyve, Pin4, Pip4k2c, Pip4p1,
Pip4p2, Pip5kl1, Pipox, Pirt, Pitpnb, Pitpnm3, Pitrm1, Pkhd1, Pkib, Pkm, Pkn1, Pkn2, Pknox1, Pla1a, Pla2g10, Pla2g2a, Pla2g4e, Plaat3, Plat, Plb1, Plcb2, Plcb3, Plcg1, Pld3, Pld6,
Plekhh2, Plekhm1, Plekhs1, Plg, Plgrkt, Plin4, Plp1, Plppr2, Plppr3, Plppr4, Plscr1, Plscr3, Plvap, Pm20d1, Pmel, Pmpcb, Pnkd, Pnpla1, Pnpla2, Poc1a, Pofut3, Pola2, Poldip2, Pole2, Polg2,
Poll, Polr1a, Polr1b, Polr1f, Rbp7, Polr3k, Polrmt, Pomc, Pomgnt1, Pomgnt2, Pon3, Potefam1, Pou3f1, Pou3f4, Pou6f2, Ppbp, Ppfia4, Ppp1r14d, Ppp1r15b, Ppp1r16a, Ppp1r1c, Ppp1r21, Ppp1r27, PPP1R2C, Ppp1r36,
Ppp1r3a, Ppp2r3c, Ppp2r5b, Ppp4r3c1, Ppp6c, Ppp6r2, Ppy, PRAMEF7, Prdx5, Prelid1, Prelid2, Prickle1, Prkar2a, Prkcb, Prl, Prnp, Proc, Proca1, Proser3, Prpf18, Prpf38b, Prpf39, Prpf8, Prps1l1, Prpsap1,
Prr14, Prr15l, Prr19, PRR23B, Prr32, Prr33, Prr36, Prr5l, Prrc1, Prrg1, Prss2, Prss23, Prss55, Prtg, Psma1, Psmb11, Psmc4, Psmd12, Psmf1, Psmg4, Pstk, Pstpip1, Ptar1, Ptbp2, Ptcd3,
Ptdss2, Tep1, Pgf, Ptgir, Ptpmt1, Ptpn7, Ptprz1, Ptrh1, Ptrh2, PWWP4, Pxdn, Pxmp2, Pxmp4, Pyroxd1, Pzp2, Qrfp, Qrfpr, Rab11fip1, Rab25, Rab29, Rab33b, Rab3b, Rab40b, Rab44, Rab5c,
Rab7, Rabep1, Rabl6, Rac2, Rad54b, Raet1e, Rag2, Ralgapa1, Ramac, Ranbp1, Ranbp2, Rasl10b, Rassf3, Rassf9, Rb1cc1, Rbbp8, Rbm22, Rbm44, Rbmx, Rbmx2, Rbmxl1, RBMY1D, Rbsn, Rcan1, Rcan2,
Rdh16, Recql5, Reep1, REG1A, REG1B, Reg4, Rep15, Retnlb, Retsat, Rexo2, Rfc2, Rfxank, Rgs1, Rhbdl2, Rheb, Rhobtb1, Rhoc, Rhod, Rhog, Riiad1, Rilpl2, Rimbp2, Rimklb, Ripk2, Ripor3,
Ripply2, Rmc1, Rmnd1, Rnase1, Rnase10, Rnaseh1, Rnf112, Rnf125, Rnf141, Rnf145, Rnf167, Rnf19a, Rnf224, Rnf25, Rnf26, Rnf7, Robo2, Romo1, Rora, Rpl15, Rpl22l1, Rpl29, Rpl35, Rpl35a, Rpn1,
Rprd2, Rps14, Rps6ka3, Rps6ka5, Rps7, Rptn, Rpusd2, Rrp1b, Rsph6a, Rtkn2, Rtl8c, Rwdd4a, Rxfp4, Rxra, Ryk, Ryr1, S100a1, S100a13, S100a9, S100b, S1pr3, Sack1e, Samm50, Sap30bp, Saraf,
Sardh, Sars2, Saxo1, Saxo4, Saxo5, Saysd1, Sbsn, Scaf1, Scamp5, Scarb1, Scd1, SCGB1D1, Scgb3a1, Scgb3a2, Scn2a, Scn2b, Scn4a, Sco2, Scp2d1, Scube2, Sdhaf1, Sdr16c5, Sdr39u1, Sdsl, Sec14l4,
Sec14l5, Sec24c, Sec31b, Sectm1b, Selenop, Sem1, Sema3a, Sema4b, Sema6d, Senp2, Senp3, Sepsecs, Septin12, SERPINA1, SERPINA3, Serpina9, SERPINB1, SERPINB3, Serpinb6a, Serpinb9, Serpinc1, Serpind1, Sesn1, SETSIP, Sez6l2,
Sf3a3, Sftpd, Sgk3, SGO2, Sgpp2, Sgta, Sh2d1a, Sh2d2a, Sh3bgrl2, Sh3gl2, Sh3gl3, Shbg, Shd, Shf, Shfl, Shisal2a, Shoc1, Shoc2, Shroom1, SIAH1, SIGLEC16, Sil1, Sipa1, Sirpb1a, Ska1,
Ska2, Skic2, Slamf8, Slc10a5, Slc11a1, Slc11a2, Slc12a1, Slc12a6, Slc15a2, Slc16a12, Slc16a3, Slc17a2, Slc17a7, Slc18b1, Slc1a7, Slc20a2, Slc22a13, Slc22a2, Slc22a6, Slc22a8, SLC22A9, Slc23a1, Slc24a4, Slc25a10, Slc25a19,
Slc25a2, Slc25a23, Slc25a27, Slc25a29, Slc25a3, Slc25a34, Slc25a45, Slc25a47, Slc26a5, Slc26a8, Slc26a9, Slc27a1, Slc27a2, Slc27a5, Slc28a1, Slc28a2, Slc2a2, Slc2a7, Slc30a3, Slc35a4, Slc35b2, Slc35f1, Slc35f2, Slc37a1, Slc38a1,
Slc38a12, Slc39a12, Slc39a13, Slc39a2, Slc39a5, Slc43a1, Slc44a4, Slc45a3, Slc48a1, Slc4a3, Slc4a9, Slc51a, Slc5a10, SLC5A4, SLC60A2, Slc67a2, Slc6a1, Slc6a11, Slc6a12, Slc6a20b, Slc6a8, Slc7a14, Slc7a6, Slc9a7, Slc9a8,
SLCO1A2, SLCO1B1, Slco1c1, SLCO6A1, Slf2, SLFN11, SLFN12L, Slitrk2, Smc4, Smco2, Smim1, Smim12, Smim19, Smim20, Smim22, Smim29, Smim30, Smim35, SMIM47, Smim5, Smim9, Smug1, Smyd4, Snapc5, Sncg,
Snd1, Sned1, Snrpa, Snrpa1, Snrpd2, Sntn, Snw1, Snx10, Snx14, Snx17, Snx27, Soat1, Soat2, Sod2, Sos1, Sost, Sowahd, Sox30, Sox6, Sp8, Spa17, Spag11a, Spag6, Spam1, Sparc,
Spast, Spata13, Spata17, Spata20, Spata22, SPATA31F1, Spata31h1, Spata45, Spata46, Spata6l, Spatc1, Spats2l, Spc25, Spcs3, Spef2, Spem3, Spg21, Spice1, Spidr, SPIN2B, SPINK9, Spint4, Spmip6, Spns1, Spocd1,
Spock1, Spock2, Spock3, Spon2, Spop, Sppl2a, Sprr3, Spry2, Spry4, Spsb2, Sptbn4, Sptlc3, Spty2d1, Srd5a2, Srp54a, Srp72, Srpx2, Srrm2, Srrm3, Ss18l2, Ssh1, Ssr2, Ssr3, Sstr1, Sstr5,
Ssu2, SSX4B, ST20-MTHFS, St6galnac2, St7l, St8sia3, Stambpl1, Stap2, Stard3, Stc1, Steep1, Sting1, Stip1, Stk16, Stk24, Stk26, Stk36, Stk4, Stmn2, Stmnd1, Stoml3, Stra8, Stradb, Stx17, Stx19,
Stx6, Styx, Styxl2, Sub1, Sult1b1, Sult1e1, Sult2a1, Sumf2, SUPT20HL2, Supv3l1, Susd2, Susd5, Svs3a, Swt1, Syce1l, Sycn, Sycp2, Sycp3, Syde2, Sync, Syngr3, Synj2, Synj2bp, Syp, Sys1,
Syt15, Sytl3, Sytl5, Szrd1, Taar2, TAAR8, Taar9, Tacr1, Tada3, Tafa1, Tagap, Tagln2, Taok3, Tapbp, Tarbp2, Tars2, TAS2R10, TAS2R13, TAS2R14, Tas2r146-ps1, TAS2R16, TAS2R3, Tbc1d17, Tbc1d21, Tbc1d2b,
Tbc1d9, Tbl2, Tbx4, Tbxa2r, Tbxas1, Tcaf1, Tcaim, Tcap, Tceal1, Tceal6, Tceal8, Tchhl1, TCL1B, Tdo2, Tdrd12, Teddm1a, Tekt4, Tent2, Tent5d, Tesmin, Tet3, Tex11, Tex13d, Tex15, Tex35,
Tex38, Tex47, Tex50, Tex9, Tfdp2, Tfeb, Tff1, Tff2, Tff3, Tfpi2, Tfrc, Tgds, TGIF2LY, Tgm2, Thap1, Thoc2, Thoc7, Tigar, Timm10, Timm50, Timm9, Timp4, Tinagl1, Tiprl, Tirap,
Tktl2, Tlcd4, Tldc2, Tle2, Tle7, Tlr5, Tm2d1, Tm2d3, Tm6sf2, Tmbim1, Tmco6, Tmem116, Tmem131, Tmem134, Tmem135, Tmem144, Tmem147, Tmem161a, Tmem161b, Tmem178b, Tmem179, Tmem179b, Tmem182, Tmem185b, Tmem208,
Tmem225, Tmem236, Tmem259, Tmem278, Tmem39a, Tmem52, Tmem62, Tmem63c, Tmem64, Tmem69, Tmem80, Tmem91, Tmem92, Tmsb10, Tmt1a, Tnfaip8l2, TNFRSF10D, Tnfrsf11a, Tnip1, Tnmd, Tnnc1, Tnni2, Tnni3, Tnnt2, Tnnt3,
Tnp2, Tnrc6a, Togaram1, Tollip, Tom1, Tom1l2, Tomm7, Tomm70a, Tomt, Tor1aip2, Tox4, TP53TG5, Tpcn1, Tpcn2, Tpgs1, Tpk1, Tppp2, Tpsb2, Tpst1, Tra2a, Traf4, Trafd1, Trak2, Trappc1, Trappc12,
Trappc6b, Trappc8, Triap1, Trim16, Trim23, Trim26, Trim28, Trim31, Trim40, Trim47, Trim5, Trim54, Trim58, TRIM6-TRIM34, Trim66, Trim72, Trip6, Trmt10a, Trmt112, Trmt1l, Trmt2a, Trmt61a, Trmt9b, Trmu, Troap,
Trp53inp1, Trp53inp2, Trp53rkb, Tsen2, Tshr, Tspan10, Tspan32, Tspan9, Tspyl4, Ttc16, Ttc29, Ttc32, Ttc39a, Ttf2, Ttll2, Ttll7, Ttll8, Ttll9, Ttr, Ttyh1, Tuba4a, Tubal3, Tubb4a, Tubgcp6, Tufm,
TVP23C-CDRT4, Twnk, Txn2, Txndc11, Txndc17, Txndc8, Txnrd2, Tyrp1, Tyw5, Uba2, Uba3, Ubac2, Ubap2, Ube2z, Ubl4a, Ubqln3, Uchl3, Ucma, Ucp3, Ufm1, UGT1A3, Ugt1a6a, Ugt1a7c, Ugt2a1, Ugt3a2,
Ulk4, Unc13d, Ung, Upk3b, Uqcc4, Uqcc6, Uqcr10, Urod, Usf3, Usp24, Usp32, Usp33, Usp47, Usp48, Usp53, Usp7, Usp9y, Uty, Vamp5, Vcam1, Vezt, Vil1, Vma12, Vmac, VN1R4,
VN1R5, Vpreb1a, Vps16, Vps35l, Blm, Vsig10l, Vstm2b, Vstm4, Vta1, Vtn, Vwa3a, Vwa3b, Vwc2, Vwf, Wars2, Was, Wbp1, Wdfy4, Wdr17, Wdr35, Wdr4, Wdr54, Wdr64, Wdr70, Wfdc1,
WFDC10A, Wfdc12, Wfdc9, Whrn, Wrn, Wsb1, Wwp1, Xaf1, Xiap, Xkr6, Xkrx, Xrcc4, Xrcc6, Yipf5, Ypel1, Ywhaz, Zbtb18, Zbtb22, Zbtb43, Zbtb48, Zbtb8b, Zc3h12a, Zc3h12b, Zcchc13, Zcchc7,
Zdhhc18, Zdhhc9, Zeb1, Zfat, Zfp106, Zfp143, Zfp2, Zfp202, Zfp260, Zfp263, Zfp3, Zfp354c, Zfp37, Zfp382, Zfp462, Zfp488, Zfp579, Zfp711, Zfp770, Zfp775, Zfp92, Zfr, Zfr2, Zkscan17, Zmat5,
Zmpste24, Zmym5, Zmynd10, Zmynd15, ZNF169, ZNF233, ZNF34, ZNF395, ZNF429, ZNF561, ZNF606, ZNF713, ZNF721, ZNF724, ZNF747, ZNF780A, ZNF791, ZNF845, ZNF892, Zpbp2, Zswim4, Zyg11b
